MSap
Caenorhabditis elegans, WormBase anatomy annotations

embryonic cell

Identifier: WBbt:0006744
Parent terms: is a embryonic cell

Genes expressed here (17):
- mes-3 (Polycomb protein mes-3): WBPaper00005019
- gsr-1 (Glutathione reductase, mitochondrial): WBPaper00049591
- elt-6 (Transcription factor elt-6): WBPaper00004833
- ceh-51 (Homeobox protein ceh-51): WBPaper00034727
- hlh-1 (Myoblast determination protein 1 homolog): WBPaper00001358; WBPaper00031983
- unc-40 (Netrin receptor unc-40): WBPaper00002571
- nhr-2 (Nuclear hormone receptor family member nhr-2): WBPaper00040986; WBPaper00002779
- hlh-27 (BHLH domain-containing protein): WBPaper00025235
- egl-18 (Putative transcription factor egl-18): WBPaper00004833
- inx-3 (Innexin-3): WBPaper00005835
- sun-1 (Sun domain-containing protein 1): WBPaper00006526
- mrg-1 (Mortality factor related protein 1): WBPaper00028985
- ngn-1 (Helix-loop-helix protein ngn-1): WBPaper00059537
- med-1 (GATA-type domain-containing protein): WBPaper00004636
- scc-1 (Sister chromatid cohesion protein 1): WBPaper00005937
- plp-1 (Transcriptional activator plp-1): WBPaper00032400
- hlh-25 (Helix-loop-helix protein 25): WBPaper00025235

Genes expressed here: WBPaper00040986 (4):
ref-1 med-2 F38C2.7 egl-27

Genes expressed here: WBPaper00024645 (8):
- sdz-1 (Skn-1 dependent zygotic transcript 1 protein)
- sdz-38 (C2H2-type domain-containing protein)
- tbx-35 (T-box transcription factor tbx-35)
- nit-1 (CN hydrolase domain-containing protein)
- sdz-4 (F-box domain-containing protein)
- sdz-31 (SKN-1 Dependent Zygotic transcript)
- sdz-33 (F-box associated domain-containing protein sdz-33)
- sdz-36 (SKN-1 Dependent Zygotic transcript)
